# increased genetic pathway signal

Organism: Caenorhabditis elegans
Source: WormBase phenotype annotations

Any variation that increases the magnitude of a signal generated by a set of gene interactions in a given pathway, compared to control.

Genes whose perturbation gives this phenotype (1):
- sel-10 (F-box/WD repeat-containing protein sel-10): (allele) WBPaper00002966; (allele) WBPaper00024442

Identifier: WBPhenotype:0001275
Parent terms: is a genetic pathway variant
